Organism: Canis lupus familiaris
Source: Gene Ontology annotations
Aspect: biological process
Evidence codes: IEA electronic annotation; IMP mutant phenotype

Genes annotated directly (1):
- OCLN (occludin): involved in, IMP (occurs in kidney epithelial cell) PMID:20152177

Genes annotated directly: involved in, IEA (14):
MYLK, OPN5, HRAS, ARFGEF1, CCN4, HBEGF, CLDN1, DUOX1, ANXA1, PRKCE, DMTN, CLDN3, ADRA2A, DSC2

Further genes annotated to more specific terms (21):
APOH CD36 EMILIN2 ENPP4 F12 F2 F2R FERMT1 FERMT2 FOXC2 HPSE HRG MTOR NFE2L2 PRDX2 RREB1 SERPINE1 SERPINF2 ST3GAL4 THBS1 XBP1

GO term: positive regulation of wound healing
Any process that increases the rate, frequency, or extent of the series of events that restore integrity to a damaged tissue, following an injury.
Identifier: GO:0090303
Parent terms: is a regulation of wound healing; is a positive regulation of response to wounding
Regulates: positively regulates wound healing
Child terms with annotated genes: positive regulation of blood coagulation (15); positive regulation of vascular wound healing (2); positive regulation of wound healing, spreading of epidermal cells (4)
